A549
Homo sapiens, Harmonizome dataset Achilles Cell Line Gene Essentiality Profiles

Human lung carcinoma established from an explanted lung tumor which was removed from a 58-year-old Caucasian man in 1972; cells were described to induce tumors in athymic mice and to synthesize lecithin. (BRENDA Tissue and Enzyme Source Ontology, BTO_0000018)

Set type: cell line
Association: gene-cell line associations by sensitivity of cell line to gene knockdown
Measurement: relative cell proliferation

Increased fitness (197):
SLC29A3 HNRNPA3 CHRM4 TCF20 CDH3 HNRNPA3P1 SYT10 BRAP E4F1 KCNB2 PRDM1 PLXND1 MDH1 GOT2 KLF5 GAMT EOMES DHX16 TP53BP1 NLGN1 RBM5 RFX2 IVD ADAR KIR3DX1
DMRT3 GJA3 SPTLC1 MEX3D CTSH LARGE2 PEX11B BCLAF3 CYB561 GPR65 SENP3 ULK2 NDST3 MIB2 PSMD11 FPGT CALCR THRA PRPF8 GPR83 ZNF420 POU2F3 ZMYM1 SGPP2 STX19
TSHZ3 ACTR6 ALDH3B2 EHMT1 HPCA ZNF775 LAMA2 C1QBP IFNA1 ASAH2 NUP153 ANXA4 ATM DR1 PTGR3 ECH1 PREB LIG4 CLNK PDXK PPP3CA RABL3 ASF1B NIN NDUFA9
ACP6 S100A10 CDK19 ME2 ANXA3 CD1C DOP1A SUB1 PLEKHG1 FOXA3 DGKQ RBBP4 TNFSF11 TUSC2 LALBA SETBP1 PLAGL1 TSC22D3 HSPA2 PTPN11 DDX60 L3MBTL1 TMED2 AZIN1 NHERF2
TRIM7 CAPN5 THBS3 ZNF568 BMPR1A POLD1 CACNA2D2 LUC7L ZNF217 PMS2 CYP21A1P EMX2 NFIB SLC25A40 HDAC8 SDK1 ZNF788P CD8B PSEN2 SDS RSPO3 PCDHA11 MC4R POLR2A DHTKD1
SP5 MYH7 MYL7 TIMM50 ZFP37 TUBB4A CHN1 P3H2 KCNE4 CASP7 MUC7 H3-4 CPM GLRX2 AGA MTNR1B SENP8 SOCS6 SLC25A3 PEBP1 MAT1A SFXN1 ADA2 PCDH15 PURA
DNM1P46 STX4 CYP21A2 FLG2 MAP6 PDE9A BUB1 GPR107 BIRC5 OR8G5 MGAT3 SLC17A2 HNRNPL PCSK9 ZNF681 EFTUD2 SMC1A TAP2 NAALAD2 SLC35B1 FZD4 MNAT1 PSMD3 NUDT6 FLNB
ID4 RAB19 ATF2 IMPACT URI1 RHOJ MED9 ARHGAP1 KRT13 TRPV3 FH TM7SF2 TAF3 EIF2AK2 LPA TOPORS KCNE2 DPP8 PSMB7 BCKDHA ADH6 POU1F1

Decreased fitness (177):
ATP6V0E1, SLCO2A1, CD59, BHMT2, HNF1B, DIO2, ZNF460, OR8S1, PAPPA, GPR142, CDH5, TNFSF13B, EIF2AK1, RPS25, MMP23B, USP1, SLC17A7, CXCL2, RAB28, EIF4G1, DDIT4, ARHGDIG, KAT5, HSD17B11, TNS3,
KLK12, CES5A, PAX4, NLGN4X, S100A13, EMD, ZNF16, GOLGA4, SOHLH1, SLC28A1, OR10R2, PPP1R3A, INPP5K, MED28, GUCA1A, STK32A, PPP1CA, RND3, PPP1R9A, EGFL6, PPP4R1L, RDH5, TMPRSS5, SLC25A13, TRIM58,
NAT8, F11R, CXCR6, GIMAP4, FKBP9, ITGAL, NAPEPLD, RNF167, CRELD2, ZNF584, SHC4, HMSD, TEAD1, FBXL19, DDX50, PRPSAP1, OR7A5, UBQLNL, ART5, INPP4B, ZSCAN5A, ENTPD2, RGS16, EPM2A, SFSWAP,
IRX3, TRIM63, ATG4B, PDAP1, PMF1, POLR3G, HS6ST1, GALNT6, H3C1, COX10, POT1, HSD3BP4, TRIM31, ATP5PO, PLXNA4, NES, BATF2, PTDSS2, KRTAP10-5, ST13, KLF10, TSC22D2, DECR1, FNDC3B, TAOK1,
GRIN1, CLCNKB, DSG4, OR4K17, TRPV6, HMGXB4, ZNF623, TMOD4, PDCD1, RDH8, TIMP3, ALDOC, RAB11A, GPM6B, CHD6, TREML2, TGFBR1, CXCR2, TNIP1, PPRC1, SLC17A4, SDHC, LSM7, ABCB9, IL9R,
NMRAL1, PPFIA1, MMP27, RNF7, PDE11A, KIR2DL1, TSHZ2, MDM4, CAP2, NPEPPS, SIX4, RHPN2, IFI16, CCR10, MAP4K2, CHRNA4, MAPKAP1, OR2J2, TGFB1, DPP9, UBE2D3, CCNC, TBL3, GFOD1, OR5M1,
LYPLA1, GBX2, PRPF38A, ABLIM1, PRDM5, STK17A, ATP6V1C2, ZNF621, ITGA7, TRIM33, PSMA8, SERPING1, ADGRE3, HBD, CRK, SNAPC1, LPAR1, RAPGEF1, ABHD13, PRKDC, TNK2, ZNF12, UBE2J2, KLHL9, ABCC8,
NCLN, SULT2A1
